TCP20 (AT3G27010)
Arabidopsis thaliana, AGRIS AtRegNet

Confirmed direct targets, PMID 25533953 (3):
- GXM3 (glucuronoxylan 4-O-methyltransferase-like protein (DUF579))
- IRX6 (COBRA-like extracellular glycosyl-phosphatidyl inositol-anchored protein family)
- VND7 (vascular related NAC-domain protein 7)

Confirmed direct targets, activated, PMID 16123132 (5):
CYCB1;1, PCNA2, RPL27AB, RPS15AD, STV1
